maintenance of protein complex location in cytoplasm
Mus musculus, Gene Ontology annotations

Any process in which a protein complex is maintained in a specific location within the cytoplasm and is prevented from moving elsewhere.

Identifier: GO:0098545
Parent terms: is a maintenance of location in cell; is a maintenance of protein complex location
Aspect: biological process
Evidence codes: IDA direct assay

Genes annotated directly (1):
- Tacc3 (transforming, acidic coiled-coil containing protein 3): acts upstream of or within, IDA PMID:11025203
